Organism: Homo sapiens
Source: miEAA, SM2miR mature

microRNAs (4):
- hsa-miR-223-3p
- hsa-miR-125b-5p
- hsa-miR-28-5p
- hsa-miR-150-5p

microRNA set: Methamphetamine
